Eosinophil, Bone marrow
Mus musculus, CellMarker 2.0

Cell Ontology: CL:0000771
Papers: Transcriptional Heterogeneity and Lineage Commitment in Myeloid Progenitors. Cell 2015 (PMID 26627738) | Single-cell characterization of haematopoietic progenitors and their trajectories in homeostasis and perturbed haematopoiesis. Nature cell biology 2018 (PMID 29915358)
Tissue: Bone marrow
Condition: normal

Marker genes (9):
- Cebpa (CCAAT/enhancer binding protein alpha): single-cell sequencing (PMID 26627738)
- Cebpe (CCAAT/enhancer binding protein epsilon): single-cell sequencing (PMID 26627738)
- Etv6 (ets variant 6): single-cell sequencing (PMID 26627738)
- Foxp1 (forkhead box P1): single-cell sequencing (PMID 26627738)
- Gfi1 (growth factor independent 1 transcription repressor): single-cell sequencing (PMID 26627738)
- Mpo (myeloperoxidase): single-cell sequencing (PMID 26627738)
- Prg2 (proteoglycan 2, bone marrow): single-cell sequencing (PMID 26627738, 29915358)
- Spi1 (Spi-1 proto-oncogene): single-cell sequencing (PMID 26627738)
- Stat3 (signal transducer and activator of transcription 3): single-cell sequencing (PMID 26627738)
